Organism: Homo sapiens
Source: Harmonizome dataset TargetScan Predicted Conserved microRNA Targets
Set type: microRNA
Association: target gene-microRNA associations predicted using conserved miRNA seed sequences
Measurement: association by computational motif search

Genes (301):
BCL7B, TANC2, DMKN, CNOT1, SH3KBP1, ARID1B, GATAD2B, NAA60, ZNF710, PER1, STIM1, KCTD7, AMIGO1, CPEB2, FOXE3, FLOT2, RBCK1, SLC17A7, KIRREL1, DCAF7, FLNC, RTL5, ZNF502, SEPTIN3, ST6GALNAC6,
NME4, COL4A2, DLL3, ZDHHC8, GNB3, HUWE1, NFE2L1, KDM6B, POU2F1, CTNNBIP1, SDC3, ABHD6, SLC24A1, SAR1A, ZMYND10, FBXO41, NCKAP5L, PLEKHO2, HECTD3, ABCC1, GDI1, CNP, SZRD1, KCNQ4, PLA2G6,
RTN3, TMEM95, LDB1, SOX10, ARPC4, CSPG4, TRPC4AP, TRAIP, KRT82, MLXIPL, ADAM19, TNIP1, POU2F2, MCAM, SF3A1, KLF12, SPTBN4, DIP2B, BRD2, ITGA11, TTLL6, LSMEM2, AGAP3, TRABD2B, GAREM2,
RIMS4, VASH1, HOXC6, TMEM132E, FYCO1, SUV39H1, SORBS1, CNTFR, FBRS, MAPKBP1, SEMA5B, MARK2, ACVRL1, BDKRB2, TBC1D22B, NYNRIN, PAQR7, TRAF3, SHISA4, TTBK1, CREB3L2, SAP30BP, TPM3, MAP4, NAMPT,
TMSB4X, SORT1, CYTH4, PDGFRB, MARK4, GAB1, IRF2BP1, DMBX1, RAB11FIP5, CGN, CEMIP, CIDEC, PHF8, ZDHHC22, RNF41, KCNAB2, SNCA, SEMA3F, ITGA3, ST8SIA3, TMEM167B, INTS6L, CALN1, MAF, KMT2D,
CLIP3, MBD6, PLPPR2, GAS2L1, CD164L2, ITGA5, DCAF15, DCAF8, CASKIN1, COG5, ENSA, CPLX2, DPF2, ADAMTS4, FNDC5, PKIA, NEURL1B, DGAT1, SIPA1, SCN2B, CHRD, GOLGA2, TGFBR2, ATXN7L3, USP42,
MED29, RNF144A, GRIK3, VOPP1, ZDHHC21, SCN4A, ZNF106, ELMO1, CD276, CTSB, FAM124A, WNT1, DCUN1D5, IGSF9, ESRRA, TSPAN9, PPFIA4, BAZ2A, TTL, IRAG1, HM13, NFATC4, CYTH2, CTDSP1, PPP1R14B,
PRR12, SCN1B, MSI1, ZBTB7B, HIF1AN, SLC22A23, LHFPL4, RAF1, STEAP3, U2SURP, ARHGAP1, SBK1, VAMP2, PI4K2A, KYAT1, GRIN1, SGK1, MAP2K3, PLIN5, ABHD4, CILP2, PTMS, RAB31, KCNC4, KLC2,
SYT5, LOXL3, CFL1, SRGAP3, IMPDH1, BCL11A, STX1B, ZNF445, HMGA1, ASIC1, TUSC2, BGN, CACNA2D2, NR2F1, CALCOCO1, NR5A1, ABHD2, TNFRSF1B, ZFHX2, PHOX2A, VAT1, DAGLA, ANKRD52, DBP, CPNE5,
CELSR2, SYP, PGPEP1, SSH2, VPS37C, GRM4, PAK6, CHRNB2, TSHZ2, CNIH2, ZER1, FOSL2, DHCR24, PRKACA, TAL1, DOC2A, MICOS10, TUB, SLC9A1, CALM3, NPAS4, CTIF, FAM131A, NXF1, HS6ST1,
NALF2, BSN, SYNGR1, CNOT3, ITPKB, ARHGDIA, RAB5C, CCDC106, SMAD4, CCDC97, FAM219A, SRSF1, ITGA10, SP7, FZD3, ADAMTS10, EFNB1, ENG, ULK2, RELT, PDLIM5, INO80D, ADGRL1, PLCB3, ARHGAP26,
SLC7A8, ELFN2, UBTF, SYT2, CBX5, CACNB1, LRTOMT, TTYH3, ZNF609, LUZP1, IRGQ, KDM2A, NOS1, CACNG2, RAB3GAP2, SOX12, LIN28A, CAMK2N2, SLC9A8, LPP, SPRY3, STUM, STN1, WASF2, SLC7A6,
NECTIN1

Set: hsa-miR-486-3p
Link: http://www.targetscan.org/cgi-bin/targetscan/vert_70/targetscan.cgi?mirg=hsa-miR-486-3p
